Gene list: Heart Septal Defects, Ventricular
Species: Homo sapiens
Database: Harmonizome dataset HuGE Navigator Gene-Phenotype Associations
Set type: phenotype
Association: gene-phenotype associations by automated GWAS curation
Measurement: genetic association by text-mining

Genes (44):
- FGA (fibrinogen alpha chain)
- SLC6A4 (solute carrier family 6 member 4)
- SLC19A1 (solute carrier family 19 member 1)
- PLAGL1 (PLAG1 like zinc finger 1)
- FOXH1 (forkhead box H1)
- NKX2-5 (NK2 homeobox 5)
- GATA6 (GATA binding protein 6)
- GATA5 (GATA binding protein 5)
- TBX1 (T-box transcription factor 1)
- ISL1 (ISL LIM homeobox 1)
- TBX5 (T-box transcription factor 5)
- TBX20 (T-box transcription factor 20)
- ENG (endoglin)
- F5 (coagulation factor V)
- TBX18 (T-box transcription factor 18)
- VEGFA (vascular endothelial growth factor A)
- GLI1 (GLI family zinc finger 1)
- COL6A2 (collagen type VI alpha 2 chain)
- FRZB (frizzled related protein)
- MTRR (5-methyltetrahydrofolate-homocysteine methyltransferase reductase)
- NOS3 (nitric oxide synthase 3)
- COL6A1 (collagen type VI alpha 1 chain)
- HOMEZ (homeobox and leucine zipper encoding)
- PSEN1 (presenilin 1)
- ACE (angiotensin I converting enzyme)
- F13A1 (coagulation factor XIII A chain)
- HAS2 (hyaluronan synthase 2)
- HAND1 (heart and neural crest derivatives expressed 1)
- GATA4 (GATA binding protein 4)
- MTHFR (methylenetetrahydrofolate reductase)
- TBX2 (T-box transcription factor 2)
- RTN4 (reticulon 4)
- CRIPTO (cripto, EGF-CFC family member)
- NFATC1 (nuclear factor of activated T cells 1)
- SMAD7 (SMAD family member 7)
- BMPR2 (bone morphogenetic protein receptor type 2)
- SIRT1 (sirtuin 1)
- TBX3 (T-box transcription factor 3)
- ALK (ALK receptor tyrosine kinase)
- FBLN2 (fibulin 2)
- CRELD1 (CRELD disulfide isomerase 1)
- HOXA1 (homeobox A1)
- SALL4 (spalt like transcription factor 4)
- F2 (coagulation factor II, thrombin)
